# 1'-acetoxychavicol acetate

Organism: Homo sapiens
Source: Harmonizome dataset CTD Gene-Chemical Interactions
Set type: chemical
Association: gene-chemical associations by manual literature curation
Measurement: association by literature curation

An acetate ester that is chavicol acetate substituted by an acetoxy group at position 1'. (Chemical Entities of Biological Interest Ontology, CHEBI_469)

Genes (31):
- BCL2 (BCL2 apoptosis regulator)
- BCL2A1 (BCL2 related protein A1)
- BCL2L1 (BCL2 like 1)
- BIRC2 (baculoviral IAP repeat containing 2)
- BIRC3 (baculoviral IAP repeat containing 3)
- BIRC5 (baculoviral IAP repeat containing 5)
- CCND1 (cyclin D1)
- CFLAR (CASP8 and FADD like apoptosis regulator)
- CHUK (component of inhibitor of nuclear factor kappa B kinase complex)
- GSR (glutathione-disulfide reductase)
- ICAM1 (intercellular adhesion molecule 1)
- IKBKB (inhibitor of nuclear factor kappa B kinase subunit beta)
- IL1B (interleukin 1 beta)
- MAP3K14 (mitogen-activated protein kinase kinase kinase 14)
- MAPK1 (mitogen-activated protein kinase 1)
- MAPK3 (mitogen-activated protein kinase 3)
- MMP9 (matrix metallopeptidase 9)
- MYC (MYC proto-oncogene, bHLH transcription factor)
- NFKB1 (nuclear factor kappa B subunit 1)
- NFKBIA (NFKB inhibitor alpha)
- PARP1 (poly(ADP-ribose) polymerase 1)
- PTGS2 (prostaglandin-endoperoxide synthase 2)
- RELA (RELA proto-oncogene, NF-kB subunit)
- TNF (tumor necrosis factor)
- TNFRSF1A (TNF receptor superfamily member 1A)
- TP53 (tumor protein p53)
- TRADD (TNFRSF1A associated via death domain)
- TRAF1 (TNF receptor associated factor 1)
- TRAF2 (TNF receptor associated factor 2)
- VEGFA (vascular endothelial growth factor A)
- XIAP (X-linked inhibitor of apoptosis)

Link: http://ctdbase.org/detail.go?type=chem&acc=C047948
